Organism: Homo sapiens
Source: ChEA3 tissue library, skin
Content: genes co-expressed with the factor in samples of this tissue

Co-expressed genes (300):
MRC2, ADAM33, IGFBP4, ADGRA2, MXRA8, CNTNAP1, PCOLCE, FBLN2, THY1, CD248, MRGPRF, KANK2, TWIST2, LAMB2, EFEMP2, ARHGEF25, EMILIN1, VASN, LOXL1, COL6A1, ZCCHC24, C1R, AEBP1, COL6A2, FKBP10,
PODN, RAB3IL1, MYL9, RCN3, TRIOBP, NUMBL, PDGFRB, COL1A2, LRP1, CERCAM, NUCB1, CPZ, TMEM119, DMPK, EVA1B, MTSS2, ZBTB47, CSF1, CYB5R3, FBLN1, CLEC11A, MMP2, CLIP3, TNS2, ABL1,
COL1A1, CREB3L1, PIP5K1C, ADAMTS2, PTK7, SSC5D, FBLN5, ENG, COL16A1, MAN2B2, HIC1, SECTM1, TSPAN4, FAM20C, SYDE1, ATP8B2, CEMIP, SOD3, SERPINH1, ANXA6, SLC39A13, PLXND1, CLIP2, HSPB6, TMEM240,
GLIS2, ADGRD1, PRRX2, ISLR, SVEP1, SCARF2, ST6GALNAC6, EHD2, RTL8C, TNFSF12, SIX5, C1S, SORBS3, NFASC, OSBPL5, LMOD1, TP53I11, ZYX, SDF4, POFUT2, P3H3, JDP2, COL12A1, FLOT1, GPSM1,
CTIF, SLIT3, ZNF358, CD99, PKN1, EMILIN2, CHPF2, BIN1, PDLIM7, GJD3, TGFB1I1, DAAM2, LRP3, MYO1C, NAGLU, LAMA4, IL1R1, PTGIS, OAF, IDUA, CD151, MEGF8, MGAT1, SHISA4, RIPOR3,
MEIS3, CD81, C1RL, B3GNT9, LZTS2, PAM, RECK, COL6A3, CUEDC1, TNFRSF1A, NLGN2, ALDH3B1, MXD4, ANPEP, MLLT1, EVC, COPZ2, PLBD2, COLEC12, ATP6V0CP3, CDIPT, FMOD, SPEG, PCDHGB7, GRINA,
MEGF6, CTSA, COL8A2, CAVIN1, AHRR, PLPP3, RASA3, PEA15, SMPD1, DLG4, ADRA2A, STC2, NID2, AP2A1, NHERF2, NFIX, A4GALT, CTDSP2, PLOD1, LMCD1, TCIRG1, RAB11FIP3, MASP1, THRA, PLPPR2,
LMF2, PARVA, HSPG2, BDKRB2, VSIR, PPP1R9B, RRBP1, TLN1, TFE3, MXRA7, ELN, ERGIC1, COL5A1, LTBP3, PXDN, NID1, TRIM8, SRPX, GRK5, SGSH, BRI3, LOX, ANGPTL2, ARSA, THBS2,
SCAMP4, SLC38A10, PLD3, QSOX1, PCDHGC3, LBH, NATD1, OLFML3, PDZRN3, GNAI2, SLC1A7, CDH11, SELENOM, GPR176, LIMS2, C14orf132, GAS6, CD99L2, FGFR1, F10, PCDHGB5, C1QTNF1, PNMA8B, FAM234A, APBB1,
PACS1, LIMK1, CCDC102A, ECE1, EPHX1, GGTLC4P, ALPK2, CTDSP1, FBN1, SCYL1, ADM, PRKACA, PODNL1, CD276, P3H1, VSTM4, DRAM1, COL5A2, S1PR3, CCDC80, TMEM200B, CRTAP, FLNC, OS9, CALHM2,
CUL7, RIN3, ACKR4, SELENON, MGRN1, PLEKHO2, LRP10, ANXA11, RBPMS, TMEM184B, ADD1, PCDHGA12, ZC3H7B, CXCL12, FBXL7, KIF7, TPM2, DENND5A, NDST1, PALM, SNX9, UBXN6, TMEM47, CAVIN3, ADCY3,
CXXC5, C1QTNF5, HDAC7, PTMS, SERPING1, CPXM2, MAGED1, HDLBP, PLEKHO1, CBLN3, MVP, PBXIP1, MTCL1, S100A4, DKK3, TRAM2, C6orf89, FBN2, KIRREL1, TBKBP1, PTH1R, BACE1, RHBDF1, PLOD3, LAMC1

Transcription factor: NFATC4 (nuclear factor of activated T cells 4)
